Relations of Homo sapiens NUBPL in MSigDB transcription factor motif sets, through Pathway Commons

NUBPL has its expression controlled by ATF2; ATF3; CREB1; E4F1; JUN; PAX3; POU2F1.